Disease: multiple system atrophy
Species: Homo sapiens
Database: Rat Genome Database disease ontology annotations
Description: A syndrome complex composed of three conditions which represent clinical variants of the same disease process: STRIATONIGRAL DEGENERATION; SHY-DRAGER SYNDROME; and the sporadic form of OLIVOPONTOCEREBELLAR ATROPHIES. Clinical features include autonomic, cerebellar, and basal ganglia dysfunction. Pathologic examination reveals atrophy of the basal ganglia, cerebellum, pons, and medulla, with prominent loss of autonomic neurons in the brain stem and spinal cord. (From Adams et al., Principles of Neurology, 6th ed, p1076; Baillieres Clin Neurol 1997 Apr;6(1):187-204; Med Clin North Am 1999 Mar;83(2):381-92)
Identifier: DOID:4752
Synonyms: multiple system atrophies; multiple system atrophy syndrome; multisystem atrophies; multisystem atrophy; multisystemic atrophy
Parent terms: is a synucleinopathy; is a neurodegenerative disease; is a syndrome; is a movement disease; is a basal ganglia disease; is a Primary Dysautonomias
Child terms with annotated genes: striatal degeneration 2 (1); olivopontocerebellar atrophy (21); striatonigral degeneration (2); Shy-Drager Syndrome (2); Multiple System Atrophy (MSA) with Orthostatic Hypotension (1)
Evidence codes: EXP inferred from experiment; IAGP association of genotype and phenotype; IEP expression pattern; ISO sequence orthology

Genes annotated directly (12):
- AMBRA1 (autophagy and beclin 1 regulator 1): IEP PMID:27875637
- COQ2 (coenzyme Q2, polyprenyltransferase): EXP from CTD; IAGP from ClinVar PMID:25741868
- FAS (Fas cell surface death receptor): IEP PMID:23372841
- GDNF (glial cell derived neurotrophic factor): ISO PMID:22281106
- IGF2 (insulin like growth factor 2): severity, IEP PMID:20683839
- KLK6 (kallikrein related peptidase 6): IAGP PMID:12928483
- MAPT (microtubule associated protein tau): IAGP from ClinVar PMID:25741868
- MIR96 (microRNA 96): IEP PMID:24304186; ISO PMID:24304186
- MT3 (metallothionein 3): IEP PMID:20039155
- SLC1A1 (solute carrier family 1 member 1): IEP PMID:24304186; ISO PMID:24304186
- SLC6A6 (solute carrier family 6 member 6): IEP PMID:24304186; ISO PMID:24304186
- SNCA (synuclein alpha): IEP PMID:9749615

Further genes annotated to more specific terms (25):
- AMER1 (APC membrane recruitment protein 1)
- APTX (aprataxin)
- ATP2B3 (ATPase plasma membrane Ca2+ transporting 3)
- ATP5F1B (ATP synthase F1 subunit beta)
- ATXN2 (ataxin 2)
- ATXN7 (ataxin 7)
- AVP (arginine vasopressin)
- HMOX1 (heme oxygenase 1)
- HSPA5 (heat shock protein family A (Hsp70) member 5)
- HSPA8 (heat shock protein family A (Hsp70) member 8)
- HYOU1 (hypoxia up-regulated 1)
- KMT2D (lysine methyltransferase 2D)
- NHSL2 (NHS like 2)
- NQO1 (NAD(P)H quinone dehydrogenase 1)
- NUP62 (nucleoporin 62)
- P4HB (prolyl 4-hydroxylase subunit beta)
- PDE10A (phosphodiesterase 10A)
- PDIA3 (protein disulfide isomerase family A member 3)
- PHKA1 (phosphorylase kinase regulatory subunit alpha 1)
- POMT2 (protein O-mannosyltransferase 2)
- RTL9 (retrotransposon Gag like 9)
- TBP (TATA-box binding protein)
- TCEAL4 (transcription elongation factor A like 4)
- TSEN54 (tRNA splicing endonuclease subunit 54)
- VAC14 (VAC14 component of PIKFYVE complex)
